GO term: L-serine biosynthetic process
Species: Arabidopsis thaliana
Database: Gene Ontology annotations
Description: The chemical reactions and pathways resulting in the formation of L-serine.
Identifier: GO:0006564
Synonyms: L-serine anabolism; L-serine biosynthesis; L-serine formation; L-serine synthesis
Parent terms: is a L-serine metabolic process; is a serine family amino acid biosynthetic process; is a proteinogenic amino acid biosynthetic process
Aspect: biological process
Evidence codes: IBA biological aspect of ancestor; IDA direct assay; IEA electronic annotation; TAS traceable author statement

Genes annotated directly (7):
- PGDH (D-3-phosphoglycerate dehydrogenase): acts upstream of or within, TAS PMID:9867856 | involved in, IEA
- AT5G04120 (Phosphoglycerate mutase family protein): acts upstream of or within, IDA PMID:22337887
- PSP (3-phosphoserine phosphatase): acts upstream of or within, TAS PMID:10196182 | involved in, IEA; IBA
- PSAT (phosphoserine aminotransferase): acts upstream of or within, TAS PMID:9881164 | involved in, IEA; IBA
- AT2G17630 (Pyridoxal phosphate (PLP)-dependent transferases superfamily protein): involved in, IEA; IBA
- AT3G19480 (D-3-phosphoglycerate dehydrogenase): involved in, IEA
- EDA9 (D-3-phosphoglycerate dehydrogenase): involved in, IEA
